Organism: Homo sapiens
Source: DisGeNET, all sources
Class: Finding

Score 0.1 to 0.3 (16):
- ADH1C (alcohol dehydrogenase 1C (class I), gamma polypeptide)
- COL2A1 (collagen type II alpha 1 chain)
- DCTN1 (dynactin subunit 1)
- GBA1 (glucosylceramidase beta 1)
- GLUD2 (glutamate dehydrogenase 2)
- MAPT (microtubule associated protein tau)
- NR4A2 (nuclear receptor subfamily 4 group A member 2)
- PODXL (podocalyxin like)
- PRKAR1B (protein kinase cAMP-dependent type I regulatory subunit beta)
- ATXN2 (ataxin 2)
- ATXN8OS (ATXN8 opposite strand lncRNA)
- TBP (TATA-box binding protein)
- SYNJ1 (synaptojanin 1)
- SNCAIP (synuclein alpha interacting protein)
- DNAJC6 (DnaJ heat shock protein family (Hsp40) member C6)
- TRPV4 (transient receptor potential cation channel subfamily V member 4)

Disease: Short stepped shuffling gait
UMLS: C3805715
